Organism: Homo sapiens
Source: Enrichr library GeneSigDB
Set type: gene signatures transcribed from tables of published papers
Resource: https://pubmed.ncbi.nlm.nih.gov/22110038/

Genes (118):
B2M, KANK1, CD47, UQCRB, AC093838.4, GSTP1, APLP2, SELENBP1, SAT1, RUNX1, HNRNPM, TMEM97, ARL6IP1, INSIG1, SLC7A7, LRRFIP1, RP11-336N8.4, MGAT5, NME1-NME2, AP000654.1, AMOTL2, COL17A1, COX6B1, BTF3, YIPF3,
HSP90B1, DNAJA1, JUND, BOP1, ATXN2, CYP2A13, AC005901.1, TMX4, ERP29, HSP90AB1, RPL31, ANXA3, TUBB2A, CCT3, MNT, CRKL, MSH2, DNPH1, TFF3, FRYL, EMG1, TUBA4B, OGT, SUB1, MDK,
FBL, LAMB3, SERPINA1, LAGE3, SULT1A3, STRN, PDZK1IP1, AHNAK2, MAOA, MGST3, LSR, AC019178.1, NFIL3, Y_RNA, KLF7, HERPUD1, TMCC1, PCK1, AC023644.1, PSMD4, PLAAT3, DNAJC9, NDUFS2, CAMTA2, BSG,
PPL, CYB5B, NDUFA1, POLD2, PARM1, COX4I1, PTPRD, BRD3, XRCC5, SSBP1, NME1, SLC25A13, COPS5, FOXO3, RPS5, RP11-613F7.1, RBP1, HNRNPA2B1, AC009413.2, H2AC8, ARB2A, CFB, AOC1, BAMBI, NACA,
RABGGTB, MYCBP2, DDX3X, UBE2E3, TXN, RPS4Y1, TAF7, PSMD13, POLR2H, ENTPD6, TARS1, HNRNPA3, SLC25A17, CALCOCO2, CASP6, COX6C, AP003355.2, MRPL12

Gene set: 19328798-SuppTable2
Study: PMID:19328798
